# POU3F1 (POU class 3 homeobox 1)

Organism: Homo sapiens
Source: ChEA3 tissue library, liver
Content: genes co-expressed with the factor in samples of this tissue

Co-expressed genes (300):
RP5-944M2.4, SSTR4, GABRP, OVCH2, THBS3, CERCAM, CDON, OR2T10, SLC27A6, NTF4, CPXM2, AC004870.5, RP11-438L7.3, SLC1A6, IRX2, IRX2-DT, VTCN1, AC234582.2, SPINT3, OR7C1, COL5A1, WNT5A, MFAP5, ASAP3, JPH2,
KRT223P, FAM181B, BEAN1, PRR15, SLITRK6, RP5-1155K23.4, CCDC80, TNNT3, TENT5B, ANXA8, DSC3, KRT17P1, RPL29P19, CACNA2D3, NME2P1, SLC2A1, BNIPL, CASQ1, CHST2, OR2T5, XAGE2, ANKFN1, TMTC2, AC087650.1, EFS,
GRHL2, L1TD1, CYP26B1, PTGES, KLK3, A2ML1, EMILIN2, GJA5, STXBP6, BMP1, IRX1, GRAMD2A, AC092421.1, SNAI2, CLEC1A, WFDC6, KRT17P2, UBL3, GOLGA6L2, P2RX2, TNS4, CADPS2, KRT5, PLK5, RP11-118E9.1,
CTB-60B18.23, NSG1, AC007274.5, CHIAP2, LCE1D, CDSN, CAPS, TCEAL4, SMCO3, RECK, RP11-552J9.1, BOLA3P2, TGM4, TIMP3, KANK4, HIGD1AP13, NOG, FBN1, ADAMTS6, CCNB1IP1P2, PTK7, LRRTM3, PORCN, ANXA8L1, CGB7,
KCTD1, MSLNL, TEAD3, RP11-807H22.6, APOOP4, FUT8, PKP1, RP5-1025A1.2, PROM2, NDUFB4P11, SCEL, RP11-339B21.8, ST6GALNAC3, KRT6A, ERVV-1, CTB-60B18.22, KCNMB4, TNXB, SPEG, SEMA5A, C8orf58, MARVELD1, ATP2B4, KCNK12, CCN1,
RGCC, CITED2, DNM1P28, OR2T35, XG, C5orf46, IVL, IL38, TH, HSPD1P21, TBX18, GJB3, IGFBP3, RNASE12, MFAP2, KRT24, GGTLC2, COL3A1, CTC-327F10.1, RFTN1P1, COL17A1, KCTD4, PAGE3, PLSCR5, OSR1,
LYPD3, NYNRIN, WNT2, PRELID2P1, PSG5, NEK4P2, CCDC89, AHNAK2, LAMA3, COL7A1, OR7E91P, TMEM43, DUXAP2, CD248, TGM1, KRT14, UCN2, WWC3, MXRA5, MOXD1, ITGB6, ADAMTS7P3, PCED1CP, OR10A3, SLC39A2,
OR7E155P, CMKLR2, KCNIP3, STYK1, DSG3, RP13-34L8.8, TRIM63, CDH10, AHDC1, PLEKHG4B, OR2T34, TCEAL3, VGLL3, KRT16P5, AP000647.3, FGF11, GALNT13, ZBED2, GPR78, HCG4, ADPRH, ENPP1, FBLN2, RP3-461P17.6, POU2F3,
SEMA4C, TSPY12P, EPGN, ADGRF4, ZNF395, PXN, ANXA1, FAM8A4P, THBD, SRGAP2, UNC13D, KCTD16, CLEC7A, SERTAD4, HCFC1R1, DSC1, AIF1L, SH3GLB2, TEX13A, UPK3BL1, SRGAP2C, COL1A2, NECTIN4, METTL21C, CFAP300,
OR10A6, B3GNT9, CORO6, GREB1L, WFDC2, OR5H5P, MNMIP1, SETD3, GNG13, ATP10D, TRBV6-9, KLC3, PNMT, KRT17, TES, GBA1LP, CTF1, GRAMD2B, ZDHHC3, TOM1L2, RNF225, FANK1, CAPG, AC104532.2, PKP3,
ADAMTSL5, SEMA3C, C17orf107, RP11-100G15.7, MXRA8, SRC, ZBTB47, MSLN, PLCD1, SAMTOR, CRISPLD2, SYTL1, NFATC4, NKPD1, SLC29A3, CTD-2545G14.7, NOD2, LPL, RP11-568A7.1, PTPN21, WDR62, CHODL, FAM156A, CTIF, HIF3A,
UBASH3B, ZNF603P, AKNAD1, PRX, OR5H3P, GALNT6, ASAP2, CAPNS2, RP5-981L23.2, RP11-642E20.3, RP11-109G23.1, LHFPL6, ZFP42, VLDLR, TNNI3K, ZBTB4, DSC2, HAND1, CRABP2, NREP, PHETA2, PHLDB2, S100A3, KLF4, KRT27
